Organism: Mus musculus
Source: Gene Ontology annotations
Aspect: biological process
Evidence codes: IMP mutant phenotype

Genes annotated directly (1):
- Ank2 (ankyrin 2, brain): involved in, IMP PMID:12571597

Further genes annotated to more specific terms (11):
Cacna1c Cacnb2 Gja5 Kcna5 Kcne5 Kcnj5 Kcnn2 Kcnq1 Nup155 Scn3b Scn5a

GO term: atrial cardiac muscle cell to AV node cell communication
The process that mediates interactions between an atrial cardiomyocyte and its surroundings that contributes to the process of the atrial cardiomyocyte communicating with an AV node cell in cardiac conduction. Encompasses interactions such as signaling or attachment between one cell and another cell, between a cell and an extracellular matrix, or between a cell and any other aspect of its environment.
Identifier: GO:0086066
Synonyms: atrial cardiomyocyte to atrioventricular node cell communication; atrial cardiomyocyte to AV node cell communication
Parent terms: is a cell communication involved in cardiac conduction
Child terms with annotated genes: atrial cardiac muscle cell to AV node cell signaling (11); atrial cardiac muscle cell to AV node cell communication by electrical coupling (1)
